Organism: Homo sapiens
Source: Enrichr library Rummagene transcription factors
Set type: gene sets mined from supplementary tables of open-access papers
Resource: https://rummagene.com/

Genes (14):
- TBC1D1 (TBC1 domain family member 1)
- TBX18 (T-box transcription factor 18)
- SPRY1 (sprouty RTK signaling antagonist 1)
- TCTN1 (tectonic family member 1)
- TCTN3 (tectonic family member 3)
- TBC1D32 (TBC1 domain family member 32)
- SIX5 (SIX homeobox 5)
- TCTN2 (tectonic family member 2)
- TBX1 (T-box transcription factor 1)
- SIX2 (SIX homeobox 2)
- SRGAP1 (SLIT-ROBO Rho GTPase activating protein 1)
- SLIT2 (slit guidance ligand 2)
- TMEM67 (transmembrane protein 67)
- SOX17 (SRY-box transcription factor 17)

Gene set: PMC8770369-10157 2021 2135 MOESM1 ESM.docx-0-SIX1 SIX1
Study: PMC8770369
